GO term: type II oncostatin-M receptor complex
Species: Sus scrofa
Database: Gene Ontology annotations
Description: A heterodimeric receptor for the cytokine LIF (leukemia inhibitory factor). In humans the receptor complex is made up of the gene products gp130 and LIFR.
Identifier: GO:0140370
Synonyms: leukemia inhibitory factor receptor complex
Parent terms: is a plasma membrane signaling receptor complex
Aspect: cellular component
Evidence codes: IEA electronic annotation

Genes annotated directly (2):
- IL6ST (interleukin 6 cytokine family signal transducer): part of, IEA
- LIFR (LIF receptor subunit alpha): part of, IEA
